GO term: negative regulation of protein localization to centrosome
Species: Rattus norvegicus
Database: Gene Ontology annotations
Description: Any process that stops, prevents or reduces the frequency, rate or extent of protein localization to centrosome.
Identifier: GO:1904780
Synonyms: down regulation of protein localisation to centrosome; down regulation of protein localization to centrosome; down-regulation of protein localisation to centrosome; down-regulation of protein localization to centrosome; downregulation of protein localisation to centrosome; downregulation of protein localization to centrosome
Parent terms: is a negative regulation of protein localization; is a regulation of protein localization to centrosome
Regulates: negatively regulates protein localization to centrosome
Aspect: biological process
Evidence codes: IEA electronic annotation; ISO sequence orthology

Genes annotated directly (4):
- Nin (ninein): acts upstream of or within, ISO
- Ubxn2b (UBX domain protein 2B): involved in, IEA; ISO
- Gsk3b (glycogen synthase kinase 3 beta): involved in, ISO
- Nsfl1c (NSFL1 cofactor): involved in, ISO
